Set: BL1689 (MAD1L1)
Species: Homo sapiens
Database: Harmonizome dataset NURSA Protein Complexes
Set type: protein complex
Association: protein-protein complex associations by identification of protein in complex recovered using IP-MS
Measurement: protein complex by immuno-precipitation followed by mass spectrometry

Genes (167):
ACLY, ACTA1, ACTB, ACTC1, ACTN3, ACTN4, AFF4, ALDOA, ANKRD36B, ANXA1, ANXA2, ANXA5, ARG1, ATXN7, BAG6, C4B, CCAR2, CCDC9, CCT6A, CCT7, CHERP, CKAP5, CLIP1, CLTC, COPA,
CSE1L, CTTN, CXorf66, DARS1, DCD, DDB1, DDX39A, DDX3X, DDX5, DHX9, DOCK7, DSG1, DSP, EEF1A1, EEF1A2, EEF1D, EEF1G, EEF2, EIF2S1, EIF4A1, EIF4A2, EIF4A3, ENO1, ENO3, EPRS1,
EXOSC7, FADS2, FASN, FHL3, FTH1, FUBP1, GANAB, GAPDH, GAPVD1, GARS1, GEMIN5, GLRX3, GLS2, GPI, HCFC1, HNRNPA1, HNRNPC, HNRNPH2, HNRNPK, HNRNPU, HRNR, HSP90AA1, HSP90AB1, HSP90B1, HSPA1B,
HSPA1L, HSPA5, HSPA6, HSPA8, HSPB1, IGFBP3, KIF20A, KIF23, KPNB1, LARS1, LDHA, LDHB, LILRB2, LMNA, LRCH1, LRRC1, LRRC8B, LYZ, MAD1L1, MAD2L1, MATR3, MDM4, MYH9, NACA, NDRG1,
NLE1, NPM1, NUCLEOLIN, NUMA1, OCRL, OSBPL3, PAICS, PARP1, PCBP2, PCNA, PDCD10, PDIA4, PGK1, PGM5, PKM, PRDX1, PRDX2, PRDX6, PSAT1, PSMA3, PSMC6, PUF60, RAB13, RAN, RANBP2,
RERE, RFC3, RPL15, RPL19, RPL8, RPLP0, RPS27A, RPS3, RPS8, S100A7, S100A9, SAMD15, SEPTIN2, SERPINB13, SET, SF3B3, SFPQ, TAPBP, TARDBP, TARS1, TARS3, TENT2, TKT, TOP2A, TPD52L2,
TPI1, TPM3, TRIM25, TUBA3E, TUBB, TUBB4B, U2AF1, U2AF2, UBA1, USO1, VAT1, VIM, WASHC2A, XPO1, YLPM1, YWHAG, YWHAZ
